Transcription factor: TFAP2E (transcription factor AP-2 epsilon)
Species: Homo sapiens
Database: ChEA3 tissue library, breast
Content: genes co-expressed with the factor in samples of this tissue

Co-expressed genes (300):
POLD2P1, NUTF2P2, AC009892.5, CTB-83J4.3, RP11-750I4.2, CEACAMP1, HCG19P, LINC00265-3P, RP11-524L6.3, ARAFP1, RPL7L1P7, MTCL1P1, RP11-101E5.2, IGHVII-51-2, DUSP12P1, RP11-109N23.1, RP11-529O20.2, SLC2AXP1, EIF4E2P1, RP11-104D21.1, RFPL4AP5, SLC25A1P3, CTC-459F4.7, MLN, OR4B2P,
RP11-467P22.5, RP11-612J15.3, RP11-107P7.2, ARHGAP9, CRYGA, IL17A, RP13-225O21.5, SSU72L3, SMIM23, AC079325.5, TRBV5-8, RP11-346J10.2, CDRT15P5, AC024082.3, AC007253.1, CTD-2230M5.3, CER1, AC097359.2, CENPVL3, RP11-149P14.1, VN1R34P, RTL3, OR4C15, AKAP14, RP11-419N10.5,
RP11-60C6.5, UBL5P3, CTB-47B8.5, EIF4BP1, OR4A13P, RPSAP6, CCNL2P1, BRD7P5, ACTN4P1, TRBV12-2, EEF1GP6, RP11-61D1.3, NOS2P2, KRTAP13-5P, RP3-388M5.8, AC008984.5, CST8, UTF1, SPATA31A6, AL591704.9, RP11-656A10.1, TPMTP4, RP11-448N11.1, ELOCP23, SSU72L4,
AC105052.1, PHLDB3, RP11-455J15.1, FAM86GP, CPXCR1, RP11-713P14.1, OR1AA1P, KRT16P1, CTD-2526L21.2, FOXS1, OR2A15P, FERD3L, INSYN2B, ANKRD34B, RP11-983C2.1, NUTF2P6, RPL7P61, CTC-457E21.5, OR52E3P, INCA1, HMGN2P41, PRSS44P, RP11-109N23.6, CTB-52I2.3, RP11-185N2.1,
GOLGA8UP, CTC-457E21.4, DEFB135, POLR2J2, OR4F8P, RP11-7G12.2, RP11-82K18.2, RPL7P52, UNC93A, XXBAC-BPGBPG34I8.1, OR10G9, DEFA11P, GUSBP8, SLAMF6P1, RBMX2P1, RP11-241N4.2, GOLGA8G, VN1R8P, RP11-493E3.2, RP5-890O15.3, ACP7, RP11-169D4.3, OR2J4P, AC083760.1, RP11-701B6.1,
PSMA8, RP11-524L6.2, RP11-40H20.5, RP11-25J3.2, RP11-98L5.4, TTC24, MRPL51P2, RPS10P21, RPL21P8, RP11-1259L22.2, GOLGA8F, XIRP1, KRT16P3, OR4C16, IGHV8-51-1, PPP1R2C, GS1-466O4.5, OR5AO1P, ARL2BPP4, BIN2P2, NAT8, RP11-123M21.2, ATP5PBP2, RP11-795H16.2, SLC25A1P1,
RETREG2, HEXIM1, CH17-60O17.1, KRT18P60, ELK1, RPL7P40, KLF8P1, RP11-451H23.2, HNRNPA3P13, RP11-45P15.2, HNRNPA1P45, IFNA17, RP11-476B13.2, RP11-272L13.2, RP11-229P13.27, RBMXP2, ZNF733P, AC004953.1, DEFB108C, HMGB1P48, IFNL3P1, RP11-588H23.5, CTD-2331H12.5, RPS15AP34, NTF6G,
FAM187B, AC093698.1, MTND1P22, NPM1P28, GRM5, ADAM20, RP11-136I13.2, AC005477.1, CTD-3116E22.6, KRT8P1, HCFC2P1, BCO1, RP5-849H19.2, RP11-479F13.1, SENP3, AC092835.2, SPDYE7P, RP11-134L4.2, LCORL, RP11-684B2.5, IGHV3-52, SAP18P1, RP11-429H5.1, RPLP0P11, ZNF771,
RP11-144A16.3, VN1R9P, CXXC1P1, ISL1, RP3-432I18.1, RP11-327P2.7, RP11-346J10.3, ARRB2, OR11K1P, RP11-132J14.3, RP4-597N16.1, CTD-2021A8.3, HIGD1AP4, TIMP4, CTRC, PAICSP5, DCDC2C, CTD-2026D20.3, RP11-355K23B.1, ATP5MGP4, DACH2, IGHV3-50, TCL1B, LPA, LY6G5C,
PRSS45P, RP11-864J10.2, ALAS1, KNDC1, JUND, RP11-101E19.7, CACNA1S, FOXN1, KCNG1, RP1-232L24.2, SLC25A5P6, APLNR, RP11-74D3.2, OR1L4, PRAMEF27, OPRL1, RP11-706C16.13, RP11-380N8.6, RP11-296L22.7, CTD-2325K12.1, RP11-107P7.6, FAM86LP, VWA2, RP11-744K17.3, LL0XNC01-39B3.1,
RP11-1152B5.1, HCG27, TRBV7-8, RPL21P126, RP11-347H15.1, CTD-2313N18.8, OR51H2P, AC011290.5, IGHV3OR16-13, C2orf69P4, PRSS42P, DUSP15, RP11-139F4.2, UNC93B4, RP11-560O20.1, RP11-736G13.2, CGB3, RP11-483E23.4, CTC-235G5.2, EMX1, PNPT1P1, TLCD5, TMPRSS11BNL, IMMP1LP1, RP11-133K1.1,
MRPS21P7, RPS3AP49, TUBB4BP7, CALHM5, GIP, TRBV10-1, SPATA31A7, POP4, TRIM75, AC090286.2, RP11-290L7.5, DUX4L45, LBX2, KIF26B, RP11-609L23.2, PRSS57, RP11-267D19.2, TNPO1P3, OR2A12, ISX, TPT1P12, BCAP31P1, SCML2P1, KRTAP4-6, SLC30A3
